Disease: Bartter Disease
Species: Homo sapiens
Database: DisGeNET, all sources
UMLS: C0004775
Class: Disease or Syndrome

Score 0.3 or more (5):
CLCNKB KCNJ1 SLC12A1 BSND REN

Score 0.1 to 0.3 (4):
CLCNKA, SLC12A3, CYP17A1, SCNN1B

Score below 0.1, mostly text-mined (38):
CASR MAGED2 CLC GH1 ADRA1A ADRA2B AGT AGTR1 BRS3 CLCN5 CYP11B1 DBP DCT SLC26A3 EDNRA EPHA3 FGL1 GJB2 GPR42 HPS1 HSD11B2 KCNJ10 PPP1R12A PTH PTGS2
SHBG SLC12A2 SSTR4 AP3B1 SELENBP1 LPAR2 TRIP13 CXCR6 CCHCR1 ACKR3 IGAN1 ESPN ARHGEF25
